larval olfactory receptor neuron Or24a
Drosophila melanogaster, Alliance of Genome Resources curated wild-type expression

Larval olfactory receptor neuron (ORN) that expresses Or24a and outputs to larval uniglomerular projection neuron 24a in glomerulus 24a.

Identifier: FBbt:00100421
Synonyms: larval odorant receptor neuron Or24a; larval olfactory sensory neuron Or24a; larval ORN Or24a; larval OSN Or24a; ORN (Or24a); OSN (Or24a)
Parent terms: is a olfactory receptor neuron of dorsal organ

Genes expressed here (1):
- Or24a (Odorant receptor 24a): (larval stage, in situ reporter) PMID:19502424
